Organism: Gallus gallus
Source: Gene Ontology annotations
Aspect: molecular function
Evidence codes: IEA electronic annotation

Genes annotated directly (1):
- RPS6KA5 (ribosomal protein S6 kinase A5): enables, IEA

GO term: histone H3S28 kinase activity
Catalysis of the reaction: histone H3-serine (position 28) + ATP = histone H3-phosphoserine (position 28) + ADP. This reaction is the addition of a phosphate group to the serine residue at position 28 of histone H3.
Identifier: GO:0044022
Synonyms: histone kinase activity (H3-S28 specific); histone serine kinase activity (H3-S28 specific); histone-serine kinase activity (H3-S28 specific)
Parent terms: is a protein serine/threonine kinase activity; is a histone H3 kinase activity
